Disease: Erythrocyte galactose epimerase deficiency
Species: Homo sapiens
Database: Orphanet rare diseases and associated genes
Identifier: ORPHA:308473
Parent terms: is a Galactose epimerase deficiency

Associated genes (1):
- GALE (UDP-galactose-4-epimerase): disease-causing germline mutation(s)
